Organism: Drosophila melanogaster
Source: FlyEnrichr library GO Biological Process 2018
Set type: genes annotated to a Gene Ontology biological process

Genes (28):
- 18w (18 wheeler)
- Anp (Andropin)
- AttA (Attacin-A)
- AttB (Attacin-B)
- AttC (Attacin-C)
- AttD (Attacin-D)
- BaraA2 (Baramicin A2)
- BomBc1 (Bomanin Bicipital 1)
- BomS3 (Bomanin Short 3)
- bsk (basket)
- CecA1 (Cecropin A1)
- CecA2 (Cecropin A2)
- CecB (Cecropin B)
- CecC (Cecropin C)
- CG33493 (uncharacterized protein)
- CG43055 (uncharacterized protein)
- Def (Defensin)
- DptA (Diptericin A)
- DptB (Diptericin B)
- Dro (Drosocin)
- Drs (Drosomycin)
- IKKbeta (I-kappaB kinase beta)
- imd (immune deficiency)
- Lectin-galC1 (Galactose-specific C-type lectin)
- Mtk (Metchnikowin)
- PGRP-LC (Peptidoglycan recognition protein LC)
- PGRP-LF (Peptidoglycan recognition protein LF)
- Thor (thor)

Gene set: antibacterial humoral response (GO:0019731)
